maple syrup urine disease
Mus musculus, Alliance of Genome Resources disease annotations

An organic acidemia that is caused by a deficiency of decarboxylase leading to high concentrations of valine, leucine, isoleucine, and alloisoleucine in the blood, urine, and cerebrospinal fluid and characterized by an odor of maple syrup to the urine, vomiting, hypertonicity, severe mental retardation, seizures, and eventually death unless the condition is treated with dietary measures.

Identifier: DOID:9269
Synonyms: BCKD deficiency; branched chain alpha keto acid dehydrogenase deficiency; Branched Chain Ketoaciduria; Branched-Chain Ketoacidurias; Classical Maple Syrup Urine Disease; Classic Maple Syrup Urine Disease
Parent terms: is a organic acidemia; is a Metabolic Brain Diseases, Inborn; is a amino acid metabolic disorder
Child terms with annotated genes: maple syrup urine disease type IA (1); dihydrolipoamide dehydrogenase deficiency (1); mild variant of maple syrup urine disease (1); maple syrup urine disease type IB (1); maple syrup urine disease type II (1)
Evidence codes: IEA electronic annotation; TAS traceable author statement

Associated genes (4):
- Bcat2 (branched chain aminotransferase 2, mitochondrial): implicated, TAS (Bcat2<m1Ytc>) PMID:14755340
- Bckdha (branched chain ketoacid dehydrogenase E1, alpha polypeptide): implicated via orthology, IEA based on BCKDHA (Hsa), Bckdha (Dme)
- Bckdhb (branched chain ketoacid dehydrogenase E1, beta polypeptide): implicated via orthology, IEA based on BCKDHB (Hsa)
- Dbt (dihydrolipoamide branched chain transacylase E2): implicated via orthology, IEA based on Dbct (Dme), dbt (Dre)

Further genes annotated to more specific terms (2):
- Ppm1k (protein phosphatase 1K (PP2C domain containing))
- Dld (dihydrolipoamide dehydrogenase)
